split hand-foot malformation 3
Homo sapiens, GenCC gene-disease validity submissions

Identifier: MONDO:0009525

Genes (1):
- FBXW4 (F-box and WD repeat domain containing 4): limited (autosomal dominant, G2P)
